Organism: Rattus norvegicus
Source: Alliance of Genome Resources disease annotations
Evidence codes: IEA electronic annotation

Associated genes (1):
- Gabrb1 (gamma-aminobutyric acid type A receptor subunit beta1): implicated via orthology, IEA based on GABRB1 (Hsa)

Disease: developmental and epileptic encephalopathy 45
A developmental and epileptic encephalopathy characterized by onset in the first year of life of seizures, global developmental delay, severely impaired intellectual development, hypotonia, and other persistent neurologic deficits that has material basis in heterozygous mutation in the GABRB1 gene on chromosome 4p13.
Identifier: DOID:0080428
Synonyms: DEE45; early infantile epileptic encephalopathy 45; EIEE45
Parent terms: is a early infantile epileptic encephalopathy; is a autosomal dominant disease; is a developmental and epileptic encephalopathy
